Organism: Homo sapiens
Source: ChEA3 tissue library, colon
Content: genes co-expressed with the factor in samples of this tissue

Co-expressed genes (300):
SIGMAR1, NAA10, TOMM34, ETV4, FBL, GALNT14, PDAP1, VSIG10L, C17orf100, POP7, MRGBP, G6PD, PRB3, IRAK1, UPK3B, PSMA7, TOMM40, HMBS, CLMB, CDC45, GJC2, E2F1, PRMT1, TRNP1, UBE2M,
EIF5A, RP4-800G7.1, DTYMK, PAFAH1B3, GAD1, RDM1, RAD54L, MYBL2, TRIP13, AC004967.7, SLC4A2, CDK4, PERM1, ATAD3A, LRRC61, TEDC2, FEN1, HOXC8, PIMREG, RUVBL2, HOXC4, FTSJ1, POLD1, CRABP2, PDRG1,
MCM7, PPIA, BTBD16, ATIC, PPP1R14B, PPP5C, CDCA5, CLPTM1L, MRPL45, SULT2B1, MT1P1, MRPS12, SLC25A22, UPF3B, PKMYT1, PLAAT3, PSMB3, KNSTRN, MRTO4, ASIC1, LAGE3, BANF1, SRM, FOXM1, ENTR1,
TROAP, CSTF2, SNRPA1, PSMB7, NAT14, CENPO, SNRPB, POLA2, ZMYND19, DSCC1, SURF2, RP11-895M11.2, CHRAC1, HRAS, AC005077.14, KRT18, CIMIP2C, U2AF2, DNM1, PPM1G, ERVMER34-1, UBE2S, RRP9, EMD, APEX2,
RP11-583F2.6, SCARB1, HOXC6, SAC3D1, CCT5, CENPH, RFC2, AURKB, ACD, PHF19, TACC3, TLCD1, NME1, AC087762.1, AHCY, AATF, KRT80, TUBG1, FANCG, TSEN34, MRPS2, MRPL17, STK32C, UTP4, GTF3A,
PLK1, EN2, MRPL37, TMEM278, TNFRSF12A, SUV39H1, LAS1L, NUDT1, CDCA8, TNS4, BCL2L1, CCT7, CDC20, SP5, PSMB2, RP11-563H6.1, BUD23, PSMD11, RP1-228P16.1, PLEKHN1, POU3F1, MRPL58, BNIP3P11, CEP72, PSMD3,
DHX33, CLN6, BMP4, SKA3, PA2G4, KIF4A, KRT83, FDX2, C1GALT1C1L, EBNA1BP2, PRPS1, CALB2, ETV5, XRCC3, TRMT112, ESPL1, STIP1, PSME3, AURKA, ENO1, DDIAS, RP11-568K15.2, TPX2, TCOF1, PEX10,
APRT, NONO, RP13-401N8.3, TMSB10P1, PIGW, PSMC3, RP3-426I6.2, CCDC137, CCDC86, SFTA2, MRPL49, ASF1B, WDR5, RP11-26H16.4, MCM2, NKD2, ADISSP, TPD52L2, RPL23, POLR1D, TYMS, PSMD13, TSR2, MRPS34, ZBED10P,
GINS2, WDR62, AL355480.4, TEX30, CDK5, ANP32A, ADRA2C, BCL2L12, TIMCC, PRIM1, COL9A3, VENTXP3, PAQR4, AC112497.1, NPM2, FBXO41, FIBP, PAICS, HROB, KIFC1, CBX3, GEMIN8P4, CCNB2, TAF6, NUDC,
RAD51AP1, RCC1, SAE1, CDC6, PMPCA, PELP1, LGALS7, SSRP1, RPS20P33, MAGEF1, FAHD2B, PSMC4, GPX4, MAD2L1, PTPA, EEF1A2, KPNA2, ERI3, PTDSS2, RP11-109N23.6, TRIM28, MAD2L2, RP11-834C11.12, SPINDOC, SNRPA,
TEAD4, LOXL4, SMCO2, IRX5, AGRN, CRYGN, SHMT2, SLC35B2, NOC4L, TIMELESS, NSUN5, FAM241B, GNB1L, GRWD1, NCAPH, ZNF48, RANBP1, ANKRD13B, TREX2, POMGNT2, DPH2, SARS2, H2AZ1, TK1, SPATA24,
FANCI, POLD2, POLE3, ABCF2, GEMIN4, HJURP, AGBL5, ZNF488, SSBP1, RBP1, NAP1L4, MRM2, MYH7B, CKS2, WNT6, MSL3B, RNASEH2A, BCAN, HAGHL, STX1A, VGLL1, PFDN6, NOC2L, LINC00265-2P, CENPA

Transcription factor: HOXC5 (homeobox C5)
